Organism: Homo sapiens
Source: Enrichr library Rare Diseases GeneRIF Gene Lists
Set type: genes associated with a disease
Resource: https://www.ncbi.nlm.nih.gov/gene/about-generif

Genes (13):
CXCR3 VIL1 STAT1 STAT3 CXCL8 FOXP3 TSLP IL17A CTLA4 TGM2 HLA-DQB1 PPARG CD3G

Set: Autoimmune enteropathy
